Gene list: s100a1
Organism: Homo sapiens
Source: Harmonizome dataset GeneRIF Biological Term Annotations
Set type: biological term
Association: gene-biological term associations from literature-supported statements describing functions of genes
Measurement: association by literature curation
S100 calcium binding protein A1. The protein encoded by this gene is a member of the S100 family of proteins containing 2 EF-hand calcium-binding motifs. S100 proteins are localized in the cytoplasm and/or nucleus of a wide range of cells, and involved in the regulation of a number of cellular processes such as cell cycle progression and differentiation. S100 genes include at least 13 members which are located as a cluster on chromosome 1q21. This protein may function in stimulation of Ca2+-induced Ca2+ release, inhibition of microtubule assembly, and inhibition of protein kinase C-mediated phosphorylation. Reduced expression of this protein has been implicated in cardiomyopathies. [provided by RefSeq, Jul 2008] (NCBI Entrez Gene Database, 6271)

Genes (22):
KRT7 SYN1 TRPC6 CALM1 TLR4 S100A4 PLN PPP5C S100A11 MDM2 ATP2A2 S100B S100A2 TRPM3 MIR138-1 S100A6 CLDN8 RYR1 NOS3 MIR138-2 MAP3K5 S100A1
